phosphoribosylaminoimidazolesuccinocarboxamide synthase activity
Rattus norvegicus, Gene Ontology annotations

Catalysis of the reaction: 5-amino-1-(5-phospho-D-ribosyl)imidazole-4-carboxylate + L-aspartate + ATP = (2S)-2-[5-amino-1-(5-phospho-beta-D-ribosyl)imidazole-4-carboxamido]succinate + ADP + 2 H+ + phosphate.

Identifier: GO:0004639
Parent terms: is a acid-amino acid ligase activity
Aspect: molecular function
Evidence codes: IBA biological aspect of ancestor; IEA electronic annotation; ISO sequence orthology; ISS sequence or structural similarity

Genes annotated directly (1):
- Paics (phosphoribosylaminoimidazole carboxylase and phosphoribosylaminoimidazolesuccinocarboxamide synthase): enables, IEA; ISS; IBA; ISO
